NR3C1 (nuclear receptor subfamily 3 group C member 1)
Homo sapiens, DoRothEA

Confidence scale: A (highest, curated) to E (lowest, predicted from motifs or co-expression)

Confidence A, negative mode of regulation (5):
ATF2, ATP1B1, BGLAP, CDK6, ETS1

Confidence A, positive mode of regulation (5):
SCNN1A, NR1I3, RLN1, CALD1, RLN2
